# negative regulation of DNA methylation-dependent heterochromatin formation

Organism: Mus musculus
Source: Gene Ontology annotations
Aspect: biological process
Evidence codes: IEA electronic annotation; IMP mutant phenotype; ISO sequence orthology

Any process that decreases the rate, frequency, or extent of DNA methylation-dependent heterochromatin formation.

Genes annotated directly (2):
- Dnmt3l (DNA methyltransferase 3-like): involved in, IMP PMID:24074865
- Kmt2a (lysine (K)-specific methyltransferase 2A): involved in, IEA; ISO

Identifier: GO:0090310
Synonyms: negative regulation of DNA methylation-dependent heterochromatin assembly
Parent terms: is a negative regulation of heterochromatin formation
Regulates: negatively regulates DNA methylation-dependent constitutive heterochromatin formation
